# Body skin hyperlaxity due to vitamin K-dependent coagulation factor deficiency

Organism: Homo sapiens
Source: Orphanet rare diseases and associated genes

A rare genetic skin disease characterized by severe skin laxity affecting the trunk and limbs.

Associated genes (1):
- GGCX (gamma-glutamyl carboxylase): disease-causing germline mutation(s), PMID:17110937

Identifier: ORPHA:91135
Parent terms: is a Genetic dermis elastic tissue disorder
